Gene set: PMC6042247-NIHMS966841-supplement-Sup Table 2.xlsx-Gene Sets-PLK5 PLK5
Species: Homo sapiens
Database: Enrichr library Rummagene kinases
Study: PMC6042247
Set type: gene sets mined from supplementary tables of open-access papers
Resource: https://rummagene.com/

Genes (19):
- CDC42EP1 (CDC42 effector protein 1)
- RETSAT (retinol saturase)
- H1-2 (H1.2 linker histone, cluster member)
- STIP1 (stress induced phosphoprotein 1)
- PDLIM5 (PDZ and LIM domain 5)
- NFATC1 (nuclear factor of activated T cells 1)
- DHCR7 (7-dehydrocholesterol reductase)
- TOP2A (DNA topoisomerase II alpha)
- MEIS2 (Meis homeobox 2)
- PDGFRB (platelet derived growth factor receptor beta)
- PPIA (peptidylprolyl isomerase A)
- MLLT3 (MLLT3 super elongation complex subunit)
- FCER1G (Fc epsilon receptor Ig)
- CENPV (centromere protein V)
- NDUFB7 (NADH:ubiquinone oxidoreductase subunit B7)
- SERPINB5 (serpin family B member 5)
- ITGA9 (integrin subunit alpha 9)
- DDX21 (DExD-box helicase 21)
- SULT2B1 (sulfotransferase family 2B member 1)
